Compound: PD229071
Species: Homo sapiens
Database: Probes & Drugs

Targets (6):
- NPSR1 (neuropeptide S receptor 1): biochemical pActivity 5.0
- POLB (DNA polymerase beta): biochemical pActivity 6.95
- ALDH1A1 (aldehyde dehydrogenase 1 family member A1): biochemical pActivity 4.55
- FTL (ferritin light chain): biochemical pActivity 5.3
- TSHR (thyroid stimulating hormone receptor): biochemical pActivity 5.3
- MAPT (microtubule associated protein tau): biochemical pActivity 4.6
